# MP:0001293 anophthalmia

Organism: Mus musculus
Source: Enrichr library MGI Mammalian Phenotype 2017
Set type: genes associated with a phenotype

Genes (80):
- Ift140 (intraflagellar transport 140)
- Chd2 (chromodomain helicase DNA binding protein 2)
- Rab23 (RAB23, member RAS oncogene family)
- Kif7 (kinesin family member 7)
- Mogs (mannosyl-oligosaccharide glucosidase)
- Rax (retina and anterior neural fold homeobox)
- Trappc10 (trafficking protein particle complex 10)
- Myo18a (myosin XVIIIA)
- Shh (sonic hedgehog signaling molecule)
- Pdpk1 (3-phosphoinositide dependent protein kinase 1)
- Gli3 (GLI-Kruppel family member GLI3)
- Qsox1 (quiescin Q6 sulfhydryl oxidase 1)
- Pcsk6 (proprotein convertase subtilisin/kexin type 6)
- Hesx1 (homeobox gene expressed in ES cells)
- Fkbp8 (FK506 binding protein 8)
- Wdpcp (WD repeat containing planar cell polarity effector)
- Tfap2a (transcription factor AP-2, alpha)
- Ndst1 (N-deacetylase/N-sulfotransferase (heparan glucosaminyl) 1)
- Frem1 (Fras1 related extracellular matrix protein 1)
- Wdr19 (WD repeat domain 19)
- Dnah11 (dynein, axonemal, heavy chain 11)
- Twsg1 (twisted gastrulation BMP signaling modulator 1)
- Katnb1 (katanin p80 (WD40-containing) subunit B 1)
- Cnbp (cellular nucleic acid binding protein)
- Sox2 (SRY (sex determining region Y)-box 2)
- Inpp5e (inositol polyphosphate-5-phosphatase E)
- Gldc (glycine decarboxylase)
- Mtf1 (metal response element binding transcription factor 1)
- Ctnnb1 (catenin beta 1)
- Otx2 (orthodenticle homeobox 2)
- Ermp1 (endoplasmic reticulum metallopeptidase 1)
- Mks1 (MKS transition zone complex subunit 1)
- Adam17 (a disintegrin and metallopeptidase domain 17)
- Psph (phosphoserine phosphatase)
- Pgap1 (post-GPI attachment to proteins 1)
- Fat1 (FAT atypical cadherin 1)
- Prkab1 (protein kinase, AMP-activated, beta 1 non-catalytic subunit)
- Grip1 (glutamate receptor interacting protein 1)
- Jmjd6 (jumonji domain containing 6)
- Nat1 (N-acetyl transferase 1)
- Alkbh1 (alkB homolog 1, histone H2A dioxygenase)
- Pitx3 (paired-like homeodomain transcription factor 3)
- Mmp15 (matrix metallopeptidase 15)
- Cpap (centrosome assembly and centriole elongation protein)
- Ube2c (ubiquitin-conjugating enzyme E2C)
- Slc39a4 (solute carrier family 39 (zinc transporter), member 4)
- Rab34 (RAB34, member RAS oncogene family)
- Fuz (fuzzy planar cell polarity protein)
- Bmp4 (bone morphogenetic protein 4)
- Foxh1 (forkhead box H1)
- Mmachc (methylmalonic aciduria cblC type, with homocystinuria)
- Frem2 (Fras1 related extracellular matrix protein 2)
- Chd1 (chromodomain helicase DNA binding protein 1)
- Sufu (SUFU negative regulator of hedgehog signaling)
- Acvr2a (activin receptor IIA)
- Npm1 (nucleophosmin 1)
- Smarca4 (SWI/SNF related, matrix associated, actin dependent regulator of chromatin, subfamily a, member 4)
- Rpgrip1l (Rpgrip1-like)
- Lrp2 (low density lipoprotein receptor-related protein 2)
- Lhx2 (LIM homeobox protein 2)
- Lrp6 (low density lipoprotein receptor-related protein 6)
- Six3 (sine oculis-related homeobox 3)
- Ehd1 (EH-domain containing 1)
- Ggnbp2 (gametogenetin binding protein 2)
- Dkk1 (dickkopf WNT signaling pathway inhibitor 1)
- Pfas (phosphoribosylformylglycinamidine synthase (FGAR amidotransferase))
- Rela (Rela proto-oncogene, NFKB subunit)
- Lama5 (laminin, alpha 5)
- Ctnnbip1 (catenin beta interacting protein 1)
- Sp1 (trans-acting transcription factor 1)
- Bmp7 (bone morphogenetic protein 7)
- Ift172 (intraflagellar transport 172)
- Zic5 (zinc finger protein of the cerebellum 5)
- Pcnt (pericentrin (kendrin))
- Hhex (hematopoietically expressed homeobox)
- Frs2 (fibroblast growth factor receptor substrate 2)
- Mitf (melanogenesis associated transcription factor)
- Tcof1 (treacle ribosome biogenesis factor 1)
- Apln (apelin)
- Asxl1 (ASXL transcriptional regulator 1)
